Gene list: HS819T BONE
Species: Homo sapiens
Database: Enrichr library Cancer Cell Line Encyclopedia
Set type: genes highly expressed in a cancer cell line relative to other lines
Resource: https://portals.broadinstitute.org/ccle/home

Genes (200):
HSPB7, SNORD114-3, KIRREL3, PEAR1, PLA2R1, CHODL, RDH8, LOC100506929, ABI3BP, ADGRD1, LRRC32, PLA2G4C, LEP, SSC5D, WNT5B, C8orf34, LOC100507257, ITGA11, BGN, ADAMTS5, FGL2, ESM1, MEOX2, TM4SF20, HAPLN1,
KY, ANKRD35, NAALADL1, SAMD3, ACAN, ITGBL1, SLIT3, ELN, LOC100507226, CEMIP, LTBP2, LOXL3, ADAMTSL1, TMEM204, ATP6V1G3, MEDAG, COL12A1, GAS6, LOC100507165, CCN4, SCRG1, LOC100507254, LOC641467, NFATC4, PRG4,
CCDC80, KCNK2, CD248, SMIM43, STMN2, LOC100507632, P4HA3, NTM, SCUBE3, CARMN, HTR2A, CNTN3, DGKI, MEG3, FMOD, PLAC9, ACTC1, LOC100505906, MBNL1-AS1, LOC100134259, NEK7, PI16, PTGIR, RIMS1, KRT34,
ALDH1L2, LRP1, SEL1L2, CALHM5, SVEP1, INSC, FGF7, SULF1, MFGE8, PDE1C, EPG5, MASP1, ENG, GREM1, TBC1D19, THY1, COL15A1, CMKLR2, TBX15, CH25H, SORCS2, CSF1, HSPB6, KCTD4, LRRC15,
RECK, CFHR2, SGTB, PAMR1, COMP, ADCY4, LOC100192378, ADAM33, LMO7, C11orf87, KRT33B, COL8A2, PLPP7, ARSA, SGCD, ANKRD18A, LOC100506941, ISLR, ADAM12, KRTAP1-5, CRLF1, SEMA7A, PLCD1, PODNL1, CLEC3B,
SLC14A1, TAFA5, LOC286359, PRRX2, PCDH18, PDGFRB, NXPH3, EPHA5, HAS1, CCIN, PEAK1, KRTAP1-1, NGF, TEK, SPATA18, LAMA2, PODN, ECM2, ATP10A, HAS2, PAPPA, DNM3OS, ADAMTS10, BST1, KRTAP2-2,
NTF3, PTGIS, NFASC, MFAP5, MMP19, RCN3, LOC283143, ARSB, SFRP2, AZGP1P1, COL16A1, EBF2, GLS, CXCL12, CPXM2, COL11A1, SPATA22, HSPB2, SCARF2, LRRN4CL, LIMS2, PRELP, SFRP4, SYNE1, ASPN,
CERCAM, FNDC1, LOC729420, GREM2, ANGPTL4, VSTM4, LOC100132987, ADAMTS2, RBP4, DCN, JCAD, PSG5, COL6A1, BMPER, PP2D1, MRGPRF, PENK, DOK5, MXRA8, XG, BDNF-AS, LOC100505942, PAPPA2, TRH, COX7A1
